NKX1-1 (NK1 homeobox 1)
Homo sapiens, ChEA3 tissue library, muscle

Content: genes co-expressed with the factor in samples of this tissue

Co-expressed genes (300):
BOLA3P2 RP11-566K11.2 RP11-144C9.1 GP5 OR10B1P AC090955.5 ABC13-47488600E17.1 OR10G1P RP11-46D6.4 AC016831.6 MPC1L RP4-597N16.1 PROZ SACK1G F8A2 WI2-2373I1.1 FREY1 BICD1P1 STX1A EFCAB8 UCN2 SLC22A14 SLC25A1P1 ABCD1P5 AC004840.8
TGIF2P1 SLC5A11 CTU1 C1QL1P1 RP11-126O22.7 FOXD4L3 ISLR ABCD1P3 IL11 DUSP2 GALR2 AC005077.14 SNAI1 PRSS41 LOC440461 SLC25A1P4 DLX2 CTD-2302E22.5 UNC93B7 ADAT3 ACTL7A CTD-2267D19.7 AC005077.5 CARMIL2 VASN
PGAM5P1 RP11-126O22.8 SNORC EGR4 GALR3 RP11-927P21.4 ALG3 SLC22A1 FOSL1 LRRC15 IL17C FAM180A CRLF1 RP11-64D22.5 CBARP PRR35 TGFB1 ZNF804A SLC17A9 IGFBP1 PRLH CLCF1 SPHK1 GATA2 CCDC85B
ECEL1P3 AC023908.1 OR4D10 PRSS3 VCX2 CALHM3 QRFP KRT8P3 MARK2P9 KCNH3 AC018755.16 RNF151 GPAA1 FOXC2 RP11-461O14.3 RP11-126O22.3 DLEC1P1 RP11-279E1.1 BCL3 RP11-857B24.3 AADAC GAL3ST2 RP11-1081K18.1 RP11-138A23.1 KB-1410C5.1
GPR25 STATH PRRX2 GARIN5B TMEM59L CTD-2139B15.1 OR52E4 H2BP6 SUMO2P16 OR1X1P TMEM238 POM121B SLC22A13 DND1 IGLVIV-65 RNF225 RBPJL SOAT2 TMEM184B MALL ISLR2 RP11-419M24.4 MBOAT7 ATP5MC1P4 PRR23A
RP1-72E17.2 RP5-862K6.4 SLC52A2 FOXD1 TOR4A AC087651.2 CRYBA2 CTD-2228K2.1 RP13-278H16.2 DAMA-236L13.20 RP11-53M11.5 ASTL OR4C10P CTD-2021A8.3 ITGB7 IQCN H3C9P FNDC11 AC138969.4 AC254560.1 APCDD1L RP11-613E4.4 SNAPC4 YRDC BSCL2
SH3RF1 SLC38A12 MIER2 RP11-152C15.1 TRNP1 AKR1B1P6 SAMD11 NPPC TPBG ZNF335 IMPDH1P10 SCO2 ITPR3 LYPD3 NTSR1 SLC5A10 TSPO PTBP1P HYAL3 KLK14 GPHB5 PTGER1 CLEC18B RIN1 NANOGP7
TSSK5P RP11-347C12.8 CYP2T3P RP11-295D4.7 RPS2P52 ADM5 RTL9 GPR150 CICP22 SH3BGRL3 METRN EPHX3 RP11-126O22.1 KRT18P18 VDAC1P9 SSX2B RP11-803B1.2 PIEZO1 ATP13A1 KRTAP10-5 PPAN-P2RY11 CATSPERQ RP11-153F5.3 KRTAP12-3 RIPOR1
DHX34 KLHDC7B APC2 BDKRB1 KLHL17 SPHK2 FBLN2 C19orf84 ADGRG1 RP11-79P5.3 SPACA4 KCNN4 RP13-254B10.1 RP11-29H23.6 SLC16A13 SELPLG SLC39A3 IGBP1P4 TFAP2A AC011999.1 NPDC1 RP11-126O22.6 DUX4L32 FUT7 B3GALT6
RP11-77K12.7 TICAM1 FXYD5 PUSL1 SCARF2 TMEM185B MGRN1 ZFP41 PYY2 SCAMP3 INTS5 MON1A LMF2 CYP2D8P PCNX3 SLC10A3 REEP4 SLC35G5 GMEB2 OR10AH1P NCLN EGR3 KLK9 NOCT ATP6V0C
CRIPAK RASSF1 PRR30 ALG12 RP11-373N24.2 FURIN OR8B12 PHLDA2 AP5B1 CYP2S1 RP11-350J20.9 GARIN1A RP3-431C21.1 EXOSC4 CSMD2 RP11-430G17.1 NOL6 AC053503.2 GPR101 ZBTB45 AMTN MSX1 JOSD2 RP11-126O22.2 LHX3
ZFPM1 MC1R NR4A1 TOX2 AC112229.1 RP1-47A17.1 GRINA RANGAP1 PRDM8 SLC25A22 C11orf91 TRPV4 SHROOM1 FGFRL1 PGLS LRP11 AF131216.1 TMEM175 PRAF2 ZNF444P1 ADAM15 AC013403.13 TMEM82 LIME1 RP11-1082I11.2
